GO term: histone H3K4 demethylase activity
Species: Xenopus laevis
Database: Gene Ontology annotations
Description: Catalysis of the removal of a methyl group from a modified lysine residue at position 4 of the histone H3 protein.
Identifier: GO:0032453
Synonyms: histone demethylase activity (H3-K4 specific); histone demethylase activity (H3K4-specific); histone H3-K4 demethylase activity; histone H3-methyl-lysine-4 demethylase activity
Parent terms: is a histone H3 demethylase activity
Child terms with annotated genes: histone H3K4me/H3K4me2/H3K4me3 demethylase activity (4); FAD-dependent H3K4me/H3K4me3 demethylase activity (2)
Aspect: molecular function
Evidence codes: IEA electronic annotation

Genes annotated directly: enables, IEA (4):
kdm5a.L, kdm5b.S, kdm5c.L, kdm5c.S

Further genes annotated to more specific terms (2):
- kdm1a.L (lysine (K)-specific demethylase 1A L homeolog)
- kdm1b.L (lysine (K)-specific demethylase 1B L homeolog)
